# cell cycle G2/M phase transition

Organism: Arabidopsis thaliana
Source: Gene Ontology annotations
Aspect: biological process
Evidence codes: IGI genetic interaction; IMP mutant phenotype

The cell cycle process by which a cell in G2 phase commits to M phase.

Genes annotated directly (2):
- CYCA2;3 (CYCLIN A2;3): acts upstream of or within, IGI with CYCA2;4, CYC3B PMID:21772250; IGI with CYCA2;4, CYCA2;1 PMID:21772250
- DUO1 (myb-like HTH transcriptional regulator family protein): involved in, IMP PMID:15618418; IMP PMID:19300502; IMP PMID:24876252

Further genes annotated to more specific terms (7):
- AT2G31580 (tRNAHis guanylyltransferase)
- CDC2 (cell division control 2)
- CDKB1;1 (cyclin-dependent kinase B1;1)
- CDKB1;2 (cyclin-dependent kinase B1;2)
- CDKB2;1 (cyclin-dependent kinase B2;1)
- CDKB2;2 (cyclin-dependent kinase B2;2)
- TSK (tetratricopeptide repeat (TPR)-containing protein)

Identifier: GO:0044839
Parent terms: is a cell cycle phase transition
Child terms with annotated genes: G2/M transition of mitotic cell cycle (7)
